Compound: Adenosine diphosphate
Species: Homo sapiens
Database: DSigDB
Evidence: text mining of abstracts

Genes named with it (35):
- WDTC1 (WD and tetratricopeptide repeats 1): PMID 20675923, 22402243, 21897093, 21377851, 20451955, 23031839
- DUSP8 (dual specificity phosphatase 8): PMID 21565849, 22935739, 20170822, 23043361, 21470666, 22362558
- ENTPD1 (ectonucleoside triphosphate diphosphohydrolase 1): PMID 23380744, 24940684, 24940684, 25034284, 23896409, 23941770
- PNPLA3 (patatin like domain 3, 1-acylglycerol-3-phosphate O-acyltransferase): PMID 23156735, 20200551, 23376650, 22809512, 22428554, 20537918
- CD40LG (CD40 ligand): PMID 23656563, 23588296, 24388620, 21175543, 22212466, 21373747
- CYP2C8 (cytochrome P450 family 2 subfamily C member 8): PMID 20471192, 25043069, 23429358, 21163112, 21786436, 22116003
- ATP1B1 (ATPase Na+/K+ transporting subunit beta 1): PMID 22117552, 20361763, 22802590, 23077613, 24929458, 22657152
- AURKB (aurora kinase B): PMID 22040798, 21680840, 22828147, 24075461, 22323819, 24973265
- TNF (tumor necrosis factor): PMID 23376650, 20621081, 21576651, 22428554, 22590634, 24374086
- VASP (vasodilator stimulated phosphoprotein): PMID 21752347, 23413998, 20630458, 20844485, 20170822, 21521834
- FABP6 (fatty acid binding protein 6): PMID 19703819, 22035358, 20819594, 20819594, 20823666, 22738043
- ACE (angiotensin I converting enzyme): PMID 21786436, 21777025, 21074122, 19923980, 23625113, 21621250
- MMEL1 (membrane metalloendopeptidase like 1): PMID 20051058, 22294727, 20087952, 23245937, 24248552, 23656563
- HBB (hemoglobin subunit beta): PMID 22277895, 23745307, 24445627, 22828147, 23887236, 23590035
- PRDX2 (peroxiredoxin 2): PMID 24463213, 21733940, 24719748, 20621081, 21654543, 22249129
- P2RY2 (purinergic receptor P2Y2): PMID 22402243, 23536768, 23245937, 24931384, 22187118, 20063989
- CYGB (cytoglobin): PMID 20471192, 24900671, 21786436, 23591705, 21826477, 24378838
- CDT1 (chromatin licensing and DNA replication factor 1): PMID 20650435, 23351820, 21716274, 22507978, 23726091, 24310605
- INS (insulin): PMID 23043361, 20230539, 24774260, 21185839, 22809512, 22782352
- KCNJ11 (potassium inwardly rectifying channel subfamily J member 11): PMID 22106158, 22106158, 21185839, 21536946, 21536946, 21536946
- IL6 (interleukin 6): PMID 24139617, 22036856, 23625113, 24374086, 23496248
- REG3A (regenerating family member 3 alpha): PMID 23297742, 23122642, 21958194, 21741987, 21803949, 24940684
- ARSA (arylsulfatase A): PMID 24549233, 20630570, 19703819, 19943165, 21678284, 23123988
- ATP8A2 (ATPase phospholipid transporting 8A2): PMID 22339391, 23967352, 21741679, 19467293, 24409305, 19900551
- VEGFA (vascular endothelial growth factor A): PMID 20063989, 22611008, 22611008, 23980609, 24065244, 22965995
- F3 (coagulation factor III, tissue factor): PMID 21242549, 20042444, 21924458, 22212466, 20452654, 22646490
- APRT (adenine phosphoribosyltransferase): PMID 21680840, 21741987, 21853082, 24149426, 21803949, 23496248
- PTGS1 (prostaglandin-endoperoxide synthase 1): PMID 23094974, 20822386, 21349398, 24480756, 24480756, 22429367
- ACOX2 (acyl-CoA oxidase 2): PMID 20687691, 22467761, 22704989, 22704989, 19790263, 23313350
- VWF (von Willebrand factor): PMID 21767238, 23168287, 24139617, 21439546, 20738304, 21698756
- TFRC (transferrin receptor): PMID 21254984, 21655681, 20836572, 20723169, 22123197, 19954411
- F9 (coagulation factor IX): PMID 22452748, 23098207, 20836572, 24071465, 24040968, 21166978
- HSPB2 (heat shock protein family B (small) member 2): PMID 23026841, 23588296, 23588296, 21373747, 21373747, 25059833
- RASGRF1 (Ras protein specific guanine nucleotide releasing factor 1): PMID 23290059, 21517092, 21652673, 21652673, 20971951, 20971951
- DDR2 (discoidin domain receptor tyrosine kinase 2): PMID 22195279, 23111864, 20149081, 20555333, 19875988, 21631205
